Phenotype: Neoplasm of the liver
Species: Homo sapiens
Database: Human Phenotype Ontology gene annotations
Description: A tumor (abnormal growth of tissue) of the liver.
Identifier: HP:0002896
Synonyms: Liver cancer; Liver tumor; Liver tumour
Parent terms: is a Abnormality of the liver; is a Neoplasm of the gastrointestinal tract
Child terms with annotated genes: Hepatocellular carcinoma (77); Hepatoblastoma (28); Hepatocellular adenoma (19); Hepatic hemangioma (5)

Genes with this phenotype in their diseases (35):
- RPGRIP1L (RPGRIP1 like): Joubert syndrome with hepatic defect (ORPHA:1454, occasional)
- TP53 (tumor protein p53): Familial pancreatic carcinoma (ORPHA:1333, occasional)
- TMEM67 (transmembrane protein 67): Joubert syndrome with hepatic defect (ORPHA:1454, occasional)
- H19 (H19 imprinted maternally expressed transcript): Nephroblastoma (ORPHA:654, occasional)
- BRCA2 (BRCA2 DNA repair associated): Familial pancreatic carcinoma (ORPHA:1333, occasional); Nephroblastoma (ORPHA:654, occasional)
- POU6F2 (POU class 6 homeobox 2): Nephroblastoma (ORPHA:654, occasional)
- CTR9 (CTR9 component of Paf1/RNA polymerase II complex): Nephroblastoma (ORPHA:654, occasional)
- INPP5E (inositol polyphosphate-5-phosphatase E): Joubert syndrome with hepatic defect (ORPHA:1454, occasional)
- SMAD4 (SMAD family member 4): Familial pancreatic carcinoma (ORPHA:1333, occasional)
- MLH1 (mutL homolog 1): Lynch syndrome (ORPHA:144, occasional)
- PALB2 (partner and localizer of BRCA2): Familial pancreatic carcinoma (ORPHA:1333, occasional)
- PMS2 (PMS1 homolog 2, mismatch repair system component): Lynch syndrome (ORPHA:144, occasional)
- PMS1 (PMS1 homolog 1, mismatch repair system component): Lynch syndrome (ORPHA:144, occasional)
- WT1 (WT1 transcription factor): Nephroblastoma (ORPHA:654, occasional)
- STAT6 (signal transducer and activator of transcription 6): Solitary fibrous tumor (ORPHA:2126, very rare)
- BRCA1 (BRCA1 DNA repair associated): Familial pancreatic carcinoma (ORPHA:1333, occasional)
- PALLD (palladin, cytoskeletal associated protein): Familial pancreatic carcinoma (ORPHA:1333, occasional)
- MSH6 (mutS homolog 6): Lynch syndrome (ORPHA:144, occasional)
- DIS3L2 (DIS3 like 3'-5' exoribonuclease 2): Nephroblastoma (ORPHA:654, occasional)
- KRAS (KRas proto-oncogene, GTPase): Lynch syndrome (ORPHA:144, occasional); Familial pancreatic carcinoma (ORPHA:1333, occasional)
- ZFTA (zinc finger translocation associated): Ependymoma (ORPHA:251636, very rare)
- TRIM28 (tripartite motif containing 28): Nephroblastoma (ORPHA:654, occasional)
- NAB2 (NGFI-A binding protein 2): Solitary fibrous tumor (ORPHA:2126, very rare)
- SMPD1 (sphingomyelin phosphodiesterase 1): Chronic visceral acid sphingomyelinase deficiency (ORPHA:77293, very rare)
- RABL3 (RAB, member of RAS oncogene family like 3): Familial pancreatic carcinoma (ORPHA:1333, occasional)
- TGFBR2 (transforming growth factor beta receptor 2): Lynch syndrome (ORPHA:144, occasional)
- GPC3 (glypican 3): Nephroblastoma (ORPHA:654, occasional)
- MSH2 (mutS homolog 2): Lynch syndrome (ORPHA:144, occasional)
- CC2D2A (coiled-coil and C2 domain containing 2A): Joubert syndrome with hepatic defect (ORPHA:1454, occasional)
- REST (RE1 silencing transcription factor): Nephroblastoma (ORPHA:654, occasional)
- CDKN2A (cyclin dependent kinase inhibitor 2A): Familial pancreatic carcinoma (ORPHA:1333, occasional)
- EPCAM (epithelial cell adhesion molecule): Lynch syndrome (ORPHA:144, occasional)
- TRIP13 (thyroid hormone receptor interactor 13): Nephroblastoma (ORPHA:654, occasional)
- ABCB4 (ATP binding cassette subfamily B member 4): Low phospholipid-associated cholelithiasis (ORPHA:69663, occasional)
- PIK3CA (phosphatidylinositol-4,5-bisphosphate 3-kinase catalytic subunit alpha): Lynch syndrome (ORPHA:144, occasional)

Further genes annotated to more specific terms (110):
ABCB11 ABCC8 AHCY APC APPL1 ARID1A ARID1B ARID2 ASL ATM ATP7B AXIN1 BLK BMP2 BMP6 BMPR1A BTK CASP10 CASP8 CCND1 CDKN1C CEL CHEK2 CPOX CREBBP
CTNNB1 DLK1 DPF2 DZIP1L EP300 F5 FAH FAS FASLG G6PC1 GCK GeneID:105259599 GIMAP5 GNAS GPC4 GPR35 HBB HFE HMBS HNF1A HNF4A IGF2 IGF2R IL12A IL12RB1
INS IRF5 JAG1 JAK2 KCNJ11 KCNQ1 KCNQ1OT1 KLF11 MEG3 MET MMEL1 MPV17 MST1 MUTYH NEUROD1 NPAT PAX4 PDE11A PDGFRL PDX1 PHKA2 PHKB PHKG2 PKHD1 POLD1
POLE POU2AF1 PPOX PRKAR1A PTBP1 PYGL RPS20 RTL1 SEMA4A SEMA4D SERPINA1 SETBP1 SKIC2 SKIC3 SLC25A13 SLC2A2 SLC37A4 SMARCA4 SMARCB1 SMARCC2 SMARCD1 SMARCE1 SOX11 SOX4 SPIB
SPRTN TCF4 TFR2 TJP2 TNFSF15 TNPO3 TULP3 UROD VHL ZFX
